HMX1 (Saccharomyces cerevisiae): relations recorded in curated interaction databases

HMX1 interacts with NAB2 (BioGRID) [PMID 19840948]; NAF1 (IntAct) [PMID 14690591].